Organism: Mus musculus
Source: Rat Genome Database disease ontology annotations
Evidence codes: EXP inferred from experiment; ISO sequence orthology

Genes annotated directly (2):
- Ank: EXP from CTD PMID:32188494
- Fgfr2 (fibroblast growth factor receptor 2): ISO from CTD PMID:9605588

Further genes annotated to more specific terms (41):
Ace, Adipoq, Ano6, Antxr2, Aspn, Card9, Crp, Cyp1a1, Erap1, Fcgr4, Gdf5, H2-Aa, H2-Ab1, H2-Eb1, H2-M2, H2-Q4, Igfbp3, Il12b, Il17a, Il1r2, Il23r, Il6, Irak1, Jak2, Kdm5a,
Mthfr, Nog, Pgf, Psmb9, Ptger4, Ror2, Runx2, Runx3, Tap1, Tap2, Tbkbp1, Thbd, Tlr4, Tlr5, Tnfrsf1b, Vip

Disease: ankylosis
An arthropathy where there is a stiffness of a joint, the result of injury or disease. The rigidity may be complete or partial and may be due to inflammation of the tendinous or muscular structures outside the joint or of the tissues of the joint itself.
Identifier: DOID:227
Synonyms: ankyloses
Parent terms: is a arthropathy
Child terms with annotated genes: tarsal-carpal coalition syndrome (1); ankylosing spondylitis (37); Distal Symphalangism (3); Stapes Ankylosis with Broad Thumbs and Toes (1); Temporomandibular Ankylosis (1)
